Curated Gene Ontology annotations of one organism
Evidence codes: EXP inferred from experiment; IMP mutant phenotype; ISS sequence or structural similarity

photoreactive repair (biological process, GO:0000719)
- phr1 (Cyclobutane pyrimidine dimer photolyase): involved in, IMP PMID:17545314

extracellular region (cellular component, GO:0005576)
- Epl1 (Eliciting plant response-like protein 1): located in, EXP PMID:18487198

nucleus (cellular component, GO:0005634)
- LAE1 (Secondary metabolism regulator LAE1): located in, ISS

(-)-E-beta-caryophyllene synthase activity (molecular function, GO:0080016)
- tatc6 (Terpene cyclase 6): enables, EXP PMID:31418991

alpha-humulene synthase activity (molecular function, GO:0080017)
- tatc6: enables, EXP PMID:31418991

protein serine kinase activity (molecular function, GO:0106310)
- hog1 (Mitogen-activated protein kinase hog1): enables, ISS

Organism: Trichoderma atroviride
